Signature: Stomach_Leung06_5genes
Species: Homo sapiens
Database: GeneSigDB
Description: Table 1 Five genes in the CCNE1 (cyclin E1) cluster; cluster containing five genes (POP4  C19or12  RMP  CCNE1 and UQCRFS1)  all located at chromosome 19q12 position 34.3–35.2Mb cyclin E1 (CCNE1); Position refers to the genomic location of cDNA clones retrieved from the UCSC genome browser based on the May 2004 assembly.
Tissue: Stomach
Study organism: Human
Platform: Custom cDNA Array
Source paper: PMID 16575401, Table11

Genes (4):
- C19orf12 (chromosome 19 open reading frame 12)
- CCNE1 (cyclin E1)
- POP4 (POP4 ribonuclease P/MRP subunit)
- UQCRFS1 (ubiquinol-cytochrome c reductase, Rieske iron-sulfur polypeptide 1)
